Organism: Mus musculus
Source: Enrichr library MGI Mammalian Phenotype 2017
Set type: genes associated with a phenotype

Genes (42):
- Abcc9 (ATP-binding cassette, sub-family C member 9)
- Tlr5 (toll-like receptor 5)
- Acvrl1 (activin A receptor, type II-like 1)
- Vav3 (vav guanine nucleotide exchange factor 3)
- Nppa (natriuretic peptide type A)
- Vav2 (vav guanine nucleotide exchange factor 2)
- Vdr (vitamin D (1,25-dihydroxyvitamin D3) receptor)
- Fkbp1b (FK506 binding protein 1b)
- P2rx1 (purinergic receptor P2X, ligand-gated ion channel, 1)
- Hsd11b2 (hydroxysteroid 11-beta dehydrogenase 2)
- Crhr2 (corticotropin releasing hormone receptor 2)
- Prkg1 (protein kinase, cGMP-dependent, type I)
- Slc2a4 (solute carrier family 2 (facilitated glucose transporter), member 4)
- Comt (catechol-O-methyltransferase)
- Cth (cystathionine gamma lyase)
- Pparg (peroxisome proliferator activated receptor gamma)
- Chga (chromogranin A)
- Cul3 (cullin 3)
- Irs1 (insulin receptor substrate 1)
- Pnmt (phenylethanolamine-N-methyltransferase)
- CYP4A11
- Drd5 (dopamine receptor D5)
- Asb4 (ankyrin repeat and SOCS box-containing 4)
- Wnk4 (WNK lysine deficient protein kinase 4)
- Nedd4l (neural precursor cell expressed, developmentally down-regulated gene 4-like)
- Cacna1b (calcium channel, voltage-dependent, N type, alpha 1B subunit)
- Kras (Kras proto-oncogene, GTPase)
- Map3k15 (mitogen-activated protein kinase kinase kinase 15)
- Pdc (phosducin)
- Gata5 (GATA binding protein 5)
- Hras (Hras proto-oncogene, GTPase)
- Slc6a18 (solute carrier family 6 (neurotransmitter transporter), member 18)
- Fstl3 (follistatin-like 3)
- Add2 (adducin 2)
- Agxt2 (alanine-glyoxylate aminotransferase 2)
- Eln (elastin)
- Corin (corin, serine peptidase)
- Tal1 (T cell acute lymphocytic leukemia 1)
- Slc12a6 (solute carrier family 12, member 6)
- Kcnk6 (potassium inwardly-rectifying channel, subfamily K, member 6)
- Ace2 (angiotensin converting enzyme 2)
- Npr1 (natriuretic peptide receptor 1)

Set: MP:0000231 hypertension
